GO term: mitochondrial magnesium ion transmembrane transport
Species: Mus musculus
Database: Gene Ontology annotations
Description: The process in which a magnesium ion (Mg2+) is transported across a mitochondrial membrane, into or out of the mitochondrion.
Identifier: GO:0045016
Parent terms: is a magnesium ion transmembrane transport
Aspect: biological process
Evidence codes: IBA biological aspect of ancestor; IEA electronic annotation; ISO sequence orthology; ISS sequence or structural similarity

Genes annotated directly (2):
- Mrs2 (MRS2 magnesium transporter): involved in, ISS; IBA; IEA; ISO
- Slc41a3 (solute carrier family 41, member 3): involved in, ISS; ISO
